Organism: Homo sapiens
Source: Harmonizome dataset DISEASES Text-mining Gene-Disease Association Evidence Scores
Set type: disease
Association: gene-disease associations from automated text-mining of biomedical literature
Measurement: association by text-mining

Genes (16):
- CYP4V2 (cytochrome P450 family 4 subfamily V member 2)
- USP6 (ubiquitin specific peptidase 6)
- MDM2 (MDM2 proto-oncogene)
- ALPG (alkaline phosphatase, germ cell)
- ALPP (alkaline phosphatase, placental)
- ALPL (alkaline phosphatase, biomineralization associated)
- CYCS (cytochrome c, somatic)
- CD163 (CD163 molecule)
- BGLAP (bone gamma-carboxyglutamate protein)
- SEBOX (SEBOX homeobox)
- PCNA (proliferating cell nuclear antigen)
- CDKN2A (cyclin dependent kinase inhibitor 2A)
- DNMT3B (DNA methyltransferase 3 beta)
- TP53 (tumor protein p53)
- FOS (Fos proto-oncogene, AP-1 transcription factor subunit)
- RB1 (RB transcriptional corepressor 1)

Gene set: telangiectatic osteogenic sarcoma
